GO term: mRNA transport
Species: Candida albicans SC5314
Database: Gene Ontology annotations
Description: The directed movement of mRNA, messenger ribonucleic acid, into, out of or within a cell, or between cells, by means of some agent such as a transporter or pore.
Identifier: GO:0051028
Parent terms: is a RNA transport
Child terms with annotated genes: mRNA export from nucleus (36)
Aspect: biological process
Evidence codes: IEA electronic annotation

Genes annotated directly (1):
- SHE3 (She3p): acts upstream of or within, IEA

Further genes annotated to more specific terms (36):
CAALFM_C201220WA, CAALFM_C106590CA, NUP84, SAC3, CAALFM_C209040WA, MEX67, GLE2, CTA2, NUP82, NUP188, SUB2, NUP85, NPL3, CAALFM_C305990CA, CAALFM_C500840WA, ELF1, CAALFM_C301520CA, MLP1, DBP5, CAALFM_C205220CA, MTR2, CAALFM_C111910WA, SBP1, GBP2, KAP120,
CAALFM_C307050WA, TLO1, CAALFM_C504610WA, NUP60, GLE1, CTA24, CTA26, TLO9, CAALFM_C204870CA, GCR3, CAALFM_C304590WA
